Gene set: PMC6331474-Data Sheet 2.xlsx-H Treg ESR1 Net-Gene Symbol ESR1
Species: Homo sapiens
Database: Enrichr library Rummagene transcription factors
Study: PMC6331474
Set type: gene sets mined from supplementary tables of open-access papers
Resource: https://rummagene.com/

Genes (64):
STAT6, HOXB3, CAMTA2, SMARCC2, JUNB, ZNF446, MAFG, PBX4, E2F1, MNT, IKZF2, ERF, STAT5B, ZBTB7B, HINFP, SATB1, HOXB2, KLF16, ZBTB45, CIC, IKZF4, LYL1, ARID3B, ZNF580, TGIF2,
MXI1, ZNF784, ZNF512B, ZNF146, ZNF623, THAP1, STAT5A, PRDM1, PRDM10, NSD2, GFI1, ARID1A, FOXP3, ZBTB38, IRF1, MLX, PRDM2, SNAI3, DBP, E4F1, ZNF579, ZNF324B, ZNF48, ZNF324, ZNF524,
NR4A2, GMEB2, ZNF367, MTA2, PRDM8, ETS1, MZF1, KLF2, ZNF707, GATAD2B, MTA1, ZBED4, RARG, IRF3
